abnormality of eye movement
Homo sapiens, Harmonizome dataset GWASdb SNP-Phenotype Associations

An abnormality in voluntary or involuntary eye movements or their control. (Human Phenotype Ontology, HP_0000496)

Link: http://jjwanglab.org/gwasdb/gwasdb2/gwasdb2/go_trait/HP:0000496
Set type: phenotype
Association: gene-phenotype associations by manual GWAS curation
Measurement: genetic association by data aggregation from genome-wide association and other genetic association studies

Genes (49):
MAPT, MOBP, IRF4, EIF2AK3, STX6, CD8B, SLCO1A2, CASP7, ZDHHC14, GPC5, KANK1, PRKCE, SLC2A13, SLC24A3, SHROOM3, SSX2IP, CDKAL1, NIN, VAX2, WDR25, CLSTN2, G6PC2, C19orf47, FXN, NEGR1,
GUCY1A2, DUSP22, ETV6, CAMK1D, STAU2, DDB2, MADD, SFXN1, AKT2, CACNA1E, EGF, STK32B, ARG2, TCTN2, GAS7, LRRK2, HPSE, AKR1C3, FRMD3, TNS3, EFNB2, UNC13C, FGF12, NR1H3
